Organism: Rattus norvegicus
Source: Gene Ontology annotations
Aspect: biological process
Evidence codes: IBA biological aspect of ancestor; ISO sequence orthology

Genes annotated directly (1):
- Gphn (gephyrin): acts upstream of or within, ISO | involved in, IBA

GO term: glycine receptor clustering
The receptor clustering process in which glycine receptors are localized to distinct domains in the cell membrane.
Identifier: GO:0072579
Parent terms: is a neurotransmitter-gated ion channel clustering; part of postsynaptic membrane organization
